microRNA set: GO0046854 phosphatidylinositol phosphorylation
Species: Rattus norvegicus
Database: miEAA, miRWalk GO mature

microRNAs (1):
rno-miR-384-5p
